# ITPR1

Organism: Homo sapiens
Source: miEAA, NPInter mature

microRNAs (53):
hsa-miR-548g-3p, hsa-miR-3145-3p, hsa-miR-340-3p, hsa-miR-144-3p, hsa-miR-654-3p, hsa-miR-130b-3p, hsa-miR-301a-3p, hsa-miR-1283, hsa-miR-655-3p, hsa-miR-15b-3p, hsa-miR-323b-3p, hsa-miR-496, hsa-miR-105-3p, hsa-miR-7-1-3p, hsa-miR-379-3p, hsa-miR-338-3p, hsa-miR-1246, hsa-miR-562, hsa-miR-432-3p, hsa-miR-568, hsa-miR-7-2-3p, hsa-miR-548a-3p, hsa-miR-212-3p, hsa-miR-524-3p, hsa-miR-323a-3p,
hsa-miR-576-3p, hsa-miR-630, hsa-miR-1323, hsa-miR-3163, hsa-miR-103a-2-5p, hsa-miR-485-3p, hsa-miR-4310, hsa-miR-3171, hsa-miR-582-3p, hsa-miR-101-3p, hsa-miR-1262, hsa-miR-411-3p, hsa-miR-548f-3p, hsa-miR-592, hsa-miR-107, hsa-miR-369-3p, hsa-miR-1265, hsa-miR-520d-3p, hsa-miR-92a-1-5p, hsa-miR-1303, hsa-miR-543, hsa-miR-454-3p, hsa-miR-452-3p, hsa-miR-301b-3p, hsa-miR-548e-3p,
hsa-miR-139-3p, hsa-miR-4291, hsa-miR-16-1-3p
